GPATCH4 (Homo sapiens): relations recorded in MSigDB transcription factor motif sets

GPATCH4 has its expression controlled by STAT5A; STAT5B; YY1.